Phenotype: gonad arm morphology variant
Species: Caenorhabditis elegans
Database: WormBase phenotype annotations
Description: Any variation in the 'arm-like' form, structure or composition of the specialized tissue of the reproductive tract that produces gametes compared to control. In C. elegans the reproductive tract in the hermaphrodite has two equivalent gonad 'arms', while the male has a one-armed gonad.
Identifier: WBPhenotype:0000188
Parent terms: is a somatic gonad morphology variant

Genes whose perturbation gives this phenotype (51):
- B0412.6 (ncRNA): (RNAi) WBPaper00036019
- B0412.7 (ncRNA): (RNAi) WBPaper00036019
- bir-1 (Chromosomal passenger complex protein bir-1): (RNAi) WBPaper00005853
- cdk-1 (Cyclin-dependent kinase 1): (RNAi) WBPaper00036019
- ced-10 (Ras-related protein ced-10): (allele) WBPaper00003948
- ced-12 (Cell death abnormality protein 12): (allele) WBPaper00004897
- ced-5 (Dedicator of cytokinesis protein 1): (allele) WBPaper00003948
- ceh-18 (Homeobox protein ceh-18;POU domain protein): (allele) WB:WBVar00088899
- ceh-22 (Homeobox domain-containing protein;Homeobox protein ceh-22): (RNAi) WBPaper00027082
- cyb-3 (G2/mitotic-specific cyclin-B3): (RNAi) WBPaper00036019
- cyd-1 (G1/S-specific cyclin-D): (RNAi) WBPaper00036019
- epi-1 (Laminin-like protein epi-1): (RNAi) WBPaper00036019
- fos-1 (Transcription factor fos-1): (RNAi) WBPaper00036019
- fzr-1 (Fizzy-related protein homolog): (RNAi) WBPaper00005137
- gld-2 (Poly(A) RNA polymerase gld-2;polynucleotide adenylyltransferase): (allele) WBPaper00002829
- gon-1 (A disintegrin and metalloproteinase with thrombospondin motifs gon-1;Peptidase M12B domain-containing protein): (RNAi) WBPaper00036019
- hlh-2 (Helix-loop-helix protein hlh-2): (allele) WBPaper00033102; (RNAi) WBPaper00024330; (RNAi) WBPaper00033102
- hlh-25 (Helix-loop-helix protein 25): (allele) WBPaper00048624
- hmg-1.2 (High mobility group protein 1.2): (RNAi) WBPaper00003453
- hnd-1 (Hand transcription factor 1): (RNAi) WBPaper00006002
- ifd-2 (Intermediate filament protein ifd-2): (allele) WBPaper00004897
- ify-1 (Securin-like protein): (RNAi) WBPaper00036019
- knl-2 (Kinetochore null protein 2): (RNAi) WBPaper00036019
- lam-2 (Laminin-like protein lam-2): (RNAi) WBPaper00036019
- let-504 (NF-kappa-B-activating protein C-terminal domain-containing protein): (allele) WBPaper00040589
- let-60 (Ras protein let-60): (allele) WBPaper00002811
- let-92 (Serine/threonine-protein phosphatase 2A catalytic subunit): (RNAi) WBPaper00036019
- mig-5 (Segment polarity protein dishevelled homolog mig-5): (allele) WB:WBVar00251491
- mig-6 (Papilin): (RNAi) WBPaper00036019
- mtm-1 (Phosphatidylinositol-3,5-bisphosphate 3-phosphatase mtm-1): (RNAi) WBPaper00035284
- nath-10 (RNA cytidine acetyltransferase): (allele) WBPaper00002829
- nhr-25 (Nuclear hormone receptor family member nhr-25): (RNAi) WBPaper00028371
- nstp-4 (UDP-N-acetylglucosamine/UDP-N-acetylgalactosaminetransporter nstp-4): (RNAi) WBPaper00030855
- pbrm-1 (Bromo domain-containing protein;HMG box domain-containing protein): (allele) WB:WBVar00249463; (RNAi) WBPaper00040473
- pha-4 (Defective pharyngeal development protein 4): (RNAi) WBPaper00036019
- piga-1 (PIGA GPI anchor biosynthesis domain-containing protein): (allele) WBPaper00040722
- pop-1 (Protein pop-1): (RNAi) WBPaper00036019; (RNAi) WBPaper00005116
- rack-1 (Small ribosomal subunit protein RACK1): (RNAi) WBPaper00034709
- rad-54.L (DNA repair and recombination protein RAD54-like): (allele) WBPaper00056624
- rps-29 (Small ribosomal subunit protein uS14): (RNAi) WBPaper00036019
- sun-1 (Sun domain-containing protein 1): (allele) WBPaper00006526
- sys-1 (Beta-catenin homolog sys-1): (RNAi) WBPaper00036019
- tba-2 (Tubulin alpha-2 chain): (RNAi) WBPaper00036019
- tbb-2 (Tubulin beta-2 chain): (RNAi) WBPaper00036019
- top-3A (DNA topoisomerase 3): (RNAi) WBPaper00004118
- tra-2 (Sex-determining transformer protein 2): (allele) WBPaper00000178
- unc-5 (Netrin receptor unc-5): (allele) WB:WBVar00142936
- unc-6 (Netrin unc-6): (allele) WB:WBVar00142950
- vab-10 (Calponin-homology (CH) domain-containing protein;GAR domain-containing protein;Microtubule-actin cross-linking factor 1;Nesprin-1;Spectrin beta chain): (allele) WBPaper00040080
- W10C8.17 (ncRNA): (RNAi) WBPaper00005116
- zen-4 (Kinesin-like protein): (RNAi) WBPaper00036019
